Disease: metatropic dysplasia
Species: Rattus norvegicus
Database: Alliance of Genome Resources disease annotations
Description: A spondyloepimetaphyseal dysplasia characterized by short limbs with limitation and enlargement of joints, usually severe and progressive kyphoscoliosis, severe platyspondyly, and severe metaphyseal enlargement that has material basis in heterozygous mutation in the TRPV4 gene on chromosome 12q24.11.
Identifier: DOID:0111514
Synonyms: metatrophic dysplasia; metatropic dwarfism; metatropic dysplasia 1; metatropic dysplasia type 1
Parent terms: is a autosomal dominant disease; is a spondyloepimetaphyseal dysplasia; is a Dwarfism
Evidence codes: IEA electronic annotation

Associated genes (1):
- Trpv4 (transient receptor potential cation channel, subfamily V, member 4): implicated via orthology, IEA based on TRPV4 (Hsa)
